Set: ANAPC7
Species: Homo sapiens
Database: Harmonizome dataset Pathway Commons Protein-Protein Interactions
Description: anaphase promoting complex subunit 7. This gene encodes a tetratricopeptide repeat containing component of the anaphase promoting complex/cyclosome (APC/C), a large E3 ubiquitin ligase that controls cell cycle progression by targeting a number of cell cycle regulators such as B-type cyclins for 26S proteasome-mediated degradation through ubiquitination. The encoded protein is required for proper protein ubiquitination function of APC/C and for the interaction of APC/C with certain transcription coactivators. Multiple transcript variants encoding different isoforms have been found for this gene. [provided by RefSeq, Nov 2008] (NCBI Entrez Gene Database, 51434)
Link: http://www.ncbi.nlm.nih.gov/gene/51434
Set type: interacting protein
Association: protein-protein associations from low-throughput or high-throughput protein-protein interaction data
Measurement: association by data aggregation

Genes (1200):
AAK1 AAR2 ABCF1 ABCF3 ABI1 ABL2 ABR ACAP2 ACOX3 ACSF2 ACTB ACTL6A ACTN4 ACTR1A ACTR2 ACTR3 ACVR1 ACVR1B ACVR2B ADAM28 ADCK1 ADK ADNP ADRM1 AFF4
AFG2A AGK AHCYL2 AHNAK AHSG AKAP8 ALDOA ALPK3 ANAPC1 ANAPC10 ANAPC11 ANAPC13 ANAPC15 ANAPC16 ANAPC2 ANAPC4 ANAPC5 ANKFY1 ANKHD1 ANKRD17 ANLN ANP32A ANXA11 ANXA2 ANXA4
ANXA6 ANXA7 ANXA8 ANXA8L1 ANXA9 AP1B1 AP1S1 AP2A1 AP2A2 AP2B1 AP2M1 AP3B1 AP3D1 AP3M1 AP3S1 APC2 APPL2 ARAF ARAP3 ARCN1 ARF4 ARF6 ARFGEF1 ARFGEF2 ARFIP1
ARFRP1 ARGLU1 ARHGAP1 ARHGAP17 ARHGAP18 ARHGAP8 ARHGEF1 ARHGEF10L ARHGEF2 ARHGEF26 ARID1A ARL15 ARL2 ARL5A ARL6IP1 ARL8B ASAH1 ASXL1 ASXL2 ATAD3B ATF2 ATG3 ATP5F1A ATP5F1B ATP5F1C
ATP6V0C ATP6V1A ATP6V1B2 ATP6V1C2 ATP6V1D ATP6V1E1 ATP6V1H ATR AURKA AURKB AZI2 BAIAP2 BAP1 BAZ1A BCAP31 BCAS2 BCLAF1 BID BIN1 BLOC1S1 BLOC1S2 BLOC1S4 BMP2K BMPR1A BNIP1
BRAF BRD2 BRD3 BRD4 BRD7 BRD8 BSG BTAF1 BTK BUB1 BUB1B BUB3 BZW1 C1orf52 C2CD5 CA2 CAB39 CAD CALM1 CALR CAMK2B CAMK2D CAMK2G CAMKK2 CAPG
CAPZA1 CAPZA2 CARD10 CASK CBX1 CBX3 CCNA2 CCNB1 CCNB2 CCNH CCNO CCT2 CCT3 CCT4 CCT5 CCT6A CCT7 CCT8 CDC16 CDC20 CDC23 CDC25C CDC26 CDC27 CDC42
CDC42BPB CDC42BPG CDC42SE2 CDC5L CDC73 CDH1 CDIPT CDK1 CDK11A CDK12 CDK17 CDK2 CDK5 CDK7 CDK9 CDKN1A CDKN1B CDKN1C CDKN2AIP CDT1 CHD1L CHD8 CHEK1 CHERP CHMP6
CHP1 CIB1 CISD2 CKAP5 CKS1B CKS2 CLASP1 CLASP2 CLCN7 CLINT1 CLK1 CLN5 CLPB CLTA CNOT1 CNOT10 CNOT12 CNOT3 COG3 COG4 COG5 COPA COPB1 COPB2 COPE
COPG1 COPG2 COPS5 COPZ1 COQ8A CORO1C CPLX1 CPS1 CPSF2 CPSF3 CPSF7 CREBBP CSE1L CSK CSNK1A1 CSNK1D CSNK1E CSNK1G3 CSNK2A1 CSNK2A2 CSNK2B CSTF3 CTNNA1 CTNND1 CTSA
CUL1 CUX1 CWC15 DCK DCTN2 DCTPP1 DDB1 DDR1 DDX17 DDX19A DDX19B DDX39A DDX39B DDX3X DDX41 DDX42 DDX47 DDX5 DDX6 DEPDC7 DGKQ DIAPH1 DIDO1 DMAP1 DNAJA1
DNM1L DNM2 DOCK1 DOCK5 DOCK8 DOK1 DOK2 DOP1B DRG1 DSN1 DSP DTNBP1 DTYMK DUSP3 DYNC1H1 DYNC1I2 DYNC1LI1 DYNC1LI2 DYNLL1 DYNLRB1 DYRK1A ECSIT ECT2 EDC4 EEF1A1
EFTUD2 EGFR EHD1 EHD4 EHMT1 EIF2AK1 EIF2AK4 EIF2B4 EIF2D EIF2S3 EIF3B EIF3G EIF3I EIF3J EIF4A1 EIF4A2 EIF4A3 EIF4G2 EIF5B ELAVL1 ELF2 ELMO3 ELP1 ENAH EP300
EPB41L2 EPB41L3 EPB41L5 EPHB1 EPHB2 EPHB4 EPPK1 EPS8L2 ERAL1 ERBB3 ERBIN ERCC1 ERCC6L ERGIC1 ERGIC2 ERLIN2 ESPL1 ETF1 ETV6 EWSR1 EXOC1 EXOC2 EXOC3 EXOC4 EXOC5
EXOC6 EXOC7 EXOC8 EXOSC10 EXPH5 EZR FAF1 FANCD2 FANCI FASN FBXO5 FEN1 FER FERMT1 FGD3 FGD4 FGFR1 FHOD1 FIG4 FLII FNBP1L FOLR1 FOXK1 FOXK2 FRYL
FUS FYN FZR1 G3BP1 GADD45GIP1 GAK GALC GAPDH GAPVD1 GATAD2A GBA1 GBF1 GCN1 GDI2 GEMIN4 GEMIN6 GFPT1 GM2A GMPS GNA11 GNAI2 GNAQ GNAS GNB1 GNB2
GNB3 GNB4 GOLGA7 GOLGB1 GOLIM4 GOLPH3 GOLPH3L GOLT1B GOPC GOSR1 GOSR2 GPRC5A GPS2 GRAMD1A GRTP1 GSDME GSK3A GSK3B GTF2I GTF3C2 GTF3C5 GTPBP1 GULP1 HAT1 HAUS1
HAUS3 HAUS7 HAX1 HBS1L HCFC1 HCK HDAC1 HDAC2 HDLBP HELLS HGS HIC2 HIP1 HIP1R HIPK1 HIRA HLA-B HLTF HNRNPA1 HNRNPA1L2 HNRNPA2B1 HNRNPC HNRNPF HNRNPH1 HNRNPK
HNRNPM HNRNPU HOMER1 HOMER3 HOOK1 HOOK2 HRNR HSP90AA1 HSP90AB1 HSP90B1 HSPA12A HSPA5 HSPA6 HSPA8 HSPB1 HSPD1 HTT HUWE1 IDE ILF2 ILK INPPL1 INSR INTS1 INTS3
INTS6 INTS8 IPO4 IPO5 IPO7 IPO9 IQGAP1 IRF9 IST1 ITPK1 JAK1 JAK2 KANSL1 KDM1A KDM1B KHDRBS1 KIF11 KIF20A KIF21A KIF24 KIF2C KIF4A KIF5B KIT KLC1
KLC2 KLC4 KNL1 KNSTRN KNTC1 KPNA2 KPNB1 LAMP1 LAMP2 LAMTOR3 LANCL1 LAS1L LEMD3 LENG9 LIMK1 LIMK2 LIMS1 LIN7C LMNA LMO7 LRBA LRRC1 LRRC40 LRWD1 LSG1
LSM14A LYN MACF1 MAD1L1 MAD2L1 MAGEE2 MAP1S MAP2K2 MAP2K3 MAP2K4 MAP2K7 MAP3K11 MAP3K2 MAP3K3 MAP3K4 MAP4K2 MAP4K5 MAP7 MAPK1 MAPK13 MAPK14 MAPK3 MAPK6 MAPK8 MAPK9
MAPKAPK2 MARK2 MARK3 MARK4 MATR3 MCM2 MDC1 MDN1 MED12 MED12L MED16 MED4 MELK MIS12 MISP MLLT1 MNAT1 MOB1B MON2 MOSPD2 MPP2 MRE11 MSH2 MSH6 MTA2
MTA3 MTOR MTREX MVB12A MVP MYBBP1A MYH9 MYO15B MYO6 MYOF NAAA NACC1 NAGLU NAPA NAPG NAT10 NBN NCAPD2 NCAPG NCAPH NCK2 NCOR1 NCSTN NDC80 NEDD1
NEK11 NEK2 NEK6 NEK9 NELFB NEU1 NEXN NF1 NF2 NFKB2 NIBAN2 NIPBL NKIRAS2 NLK NONO NOTCH1 NPM1 NQO2 NRAS NRF1 NRG1 NSF NSL1 NSUN2 NSUN5
NTRK1 NUDC NUDT21 NUDT5 NUF2 NUP107 NUP155 NUP93 OGT ORC2 ORC3 OSBP OSBPL11 OSBPL3 OSBPL8 OXSR1 PACSIN2 PAK4 PALM2AKAP2 PARP1 PARVA PARVB PAXIP1 PCBP1 PCBP2
PCNT PCTP PCYOX1 PDCD4 PDE4A PDHA1 PDLIM7 PDPK1 PDS5A PDS5B PDZD8 PELO PFKM PFKP PGAM5 PGK1 PHF8 PHGDH PHLDA2 PHLDA3 PICALM PICK1 PIK3R1 PIK3R4 PIP4K2C
PITPNA PITPNM1 PKM PKMYT1 PKN1 PKN2 PKN3 PLA2G4A PLEC PLEK2 PLEKHA1 PLEKHF2 PLIN3 PLK1 PLK4 PLRG1 PMF1 PNN POLD1 POLR1C POLR3D POLR3E PPFIA1 PPIA PPL
PPM1B PPM1D PPM1G PPP1CA PPP1R12A PPP2R1A PPP2R1B PPP2R2A PPT1 PRCC PRKAA1 PRKAB1 PRKAB2 PRKAG1 PRKAR2A PRKCA PRKCB PRKCD PRKCQ PRKD2 PRKDC PRP4K PRPF19 PRPF3 PRPF6
PRPF8 PSAP PSEN1 PSMA1 PSMA2 PSMA3 PSMA4 PSMA5 PSMA6 PSMA7 PSMA8 PSMB1 PSMB10 PSMB2 PSMB3 PSMB4 PSMB5 PSMB6 PSMB7 PSMB8 PSMB9 PSMC1 PSMC2 PSMC3 PSMC4
PSMC5 PSMC6 PSMD1 PSMD10 PSMD11 PSMD12 PSMD13 PSMD14 PSMD2 PSMD3 PSMD4 PSMD5 PSMD6 PSMD7 PSMD8 PSMD9 PSME1 PSME2 PSME3 PSME4 PSMF1 PSTPIP2 PTBP1 PTBP2 PTBP3
PTEN PTK2 PTK2B PTP4A1 PTPN1 PTPN18 PTPN6 PTPN9 PTTG1 PUM1 RAB13 RAB18 RAB1A RAB1B RAB20 RAB21 RAB25 RAB2A RAB35 RAB3GAP2 RAB43 RAB5A RAB5B RAB7A RAB8A
RAB9A RABL2A RAC1 RACGAP1 RAD18 RAD50 RALA RALB RALY RANBP1 RANBP2 RANGAP1 RAP1A RAP1GDS1 RAP2B RAVER1 RB1 RBBP4 RBBP5 RBBP7 RBM17 RBM39 RBM4 RBM45 RBM7
RBMX RBX1 RCN1 RCOR1 REPS1 RFC2 RFC3 RFC4 RFC5 RFX1 RFX5 RHEB RHOA RHOF RHOG RHOT1 RHOT2 RIC8A RIF1 RIN1 RINT1 RIPK2 RMND1 RNF130 RNF17
RNF32-DT ROCK1 ROCK2 RPL13 RPL22 RPL24 RPL31 RPLP0 RPS13 RPS6KA1 RPS6KA2 RPS6KA3 RPS6KA4 RPS6KA5 RPS6KB2 RRAS RRAS2 RSU1 RTCB RUFY1 RUVBL1 RUVBL2 RXRB SACK1A SACM1L
SART1 SCAF8 SCAMP1 SCAMP2 SCAMP3 SCAMP4 SCARB2 SCFD2 SCRIB SCYL1 SCYL2 SDF4 SEC16A SEC22B SEC23A SEC24C SEC31A SEC61A1 SEC61B SEC61G SEH1L SEL1L SELENBP1 SENP3 SEPTIN10
SEPTIN11 SEPTIN2 SEPTIN7 SEPTIN8 SEPTIN9 SERPINB5 SETX SF3A1 SF3A2 SF3A3 SF3B1 SF3B2 SF3B3 SFI1 SFPQ SFT2D2 SGK3 SH2D3A SH3BP1 SH3GL2 SH3GLB1 SH3GLB2 SH3KBP1 SHC1 SHD
SHROOM3 SIGMAR1 SIK2 SIK3 SIN3A SKP1 SKP2 SLC25A24 SLC30A9 SLK SMAD2 SMAD4 SMARCA5 SMARCAD1 SMARCB1 SMARCC1 SMARCC2 SMARCD1 SMARCE1 SMC1A SMC2 SMC3 SMC4 SMCHD1 SMN2
SNAP23 SNAP29 SNAPC4 SNAPIN SNF8 SNRNP200 SNRNP40 SNRNP70 SNRPA SNRPA1 SNRPD1 SNRPD3 SNRPE SNTB2 SNW1 SNX1 SNX12 SNX13 SNX14 SNX15 SNX17 SNX2 SNX27 SNX3 SNX4
SNX5 SNX6 SNX7 SNX8 SNX9 SOX2 SPC24 SPC25 SPECC1 SPEG SPEN SPRR2A SPRR2B SPRR2E SPTAN1 SPTBN1 SPTBN2 SRC SREK1 SRP54 SRP68 SRP72 SRRM1 SRRM2 SRSF1
SRSF4 SRSF7 SSB SSBP1 SSUH2 STAB1 STAG2 STAM STARD7 STAT1 STAT3 STAT5A STAT5B STAT6 STEAP3 STK16 STK24 STK38 STK39 STOML2 STX12 STX17 STX18 STX3 STX4
STX5 STX7 STXBP2 STXBP3 SUGT1 SUMO1 SUMO2 SUPT16H SVIL SYK SYMPK SYNJ2BP TAF15 TAF5L TAGLN2 TANC2 TANK TAOK1 TAOK3 TAP1 TAP2 TARDBP TBC1D1 TBC1D10B TBC1D15
TBC1D17 TBC1D4 TBC1D9B TBK1 TBKBP1 TBL1XR1 TCP1 TEC TELO2 TESK2 TGFBR1 TGFBRAP1 THAP1 THRAP3 TIAL1 TJP1 TJP2 TLN1 TLN2 TM9SF1 TMED1 TMEM94 TMOD3 TMPO TMX1
TNFAIP2 TNFAIP8 TNFRSF14 TNIK TNK1 TNK2 TNPO1 TOR1AIP1 TP53BP1 TPR TPX2 TRAP1 TRAPPC3 TRAPPC4 TRAPPC5 TRIM21 TRIM28 TRIM29 TRIM33 TRIP13 TRMT1L TRRAP TRUB1 TSC1 TSG101
TTC19 TTI1 TTN TUBA1B TUBA1C TUBA4A TUBB TUBB4B TUBG1 TUBGCP2 TUBGCP3 TUBGCP4 TWF1 TXLNA TYK2 TYMP U2AF1 U2AF2 U2SURP UBA5 UBC UBD UBE2C UBE2D1 UBE2M
UBE2N UBE2O UBE2S UBL4A UBN1 UBR5 UCHL5 ULK3 UMPS UNC45A UNC93B1 UPF1 UPF2 URGCP USE1 USO1 USP10 USP24 USP37 USP39 USP9X VAC14 VAMP3 VAPA VAPB
VASP VCP VIM VPS11 VPS16 VPS18 VPS25 VPS26A VPS28 VPS29 VPS33A VPS33B VPS35 VPS36 VPS37B VPS39 VPS45 VPS51 VPS52 VRK1 VTA1 WASH2P WASHC4 WASHC5 WDFY1
WDFY3 WDR18 WDR33 WEE1 WLS WRNIP1 XPNPEP3 XPO4 XPO5 XPO7 XPOT XRN2 YEATS4 YES1 YIF1A YKT6 YLPM1 YWHAE ZBTB7C ZC3HC1 ZFPL1 ZNF638 ZW10 ZWILCH ZWINT
